PMC2311275__F4
Homo sapiens, Harmonizome dataset PFOCR Pathway Figure Associations 2024

Following biological functions (central carbon pathway, redox and respiration coordination, phosphate starvation, nitrogen gestion, carbohydrates, nucleotide and amino acids metabolism, ribosome activity) (Pathway Figure Optical Character Recognition, )

Study: PMC2311275
Link: https://pfocr.wikipathways.org/figures/PMC2311275__F4.html
Set type: pathway
Association: protein-pathway associations extracted from figures in published literature
Measurement: association by literature curation

Genes (8):
- ADO (2-aminoethanethiol dioxygenase)
- CAST (calpastatin)
- CIT (citron rho-interacting serine/threonine kinase)
- COPA (coat protein complex I subunit alpha)
- HAMP (hepcidin antimicrobial peptide)
- IGH (immunoglobulin heavy locus)
- MAL (mal, T cell differentiation protein (MAL blood group))
- PC (pyruvate carboxylase)
